Organism: Homo sapiens
Source: Rat Genome Database disease ontology annotations
Evidence codes: IAGP association of genotype and phenotype; ISS sequence or structural similarity

Genes annotated directly (2):
- FANCB (FA complementation group B): IAGP from ClinVar; IAGP from ClinVar PMID:24033266
- IGSF1 (immunoglobulin superfamily member 1): IAGP from ClinVar; IAGP from OMIM; IAGP from ClinVar PMID:23966245; 3 more

Disease: IGSF1 deficiency syndrome
A syndrome characterized by hypothyroidism that is present at birth, delayed testosterone increase in puberty, and testicular enlargement in adulthood that has material basis in mutation of the IGSF1 gene on chromosome Xq26.
Identifier: DOID:0111140
Synonyms: central hypothyroidism and testicular enlargement; central hypothyroidism with testicular enlargement; CHTE; IGSF1-RELATED CONDITION; X-linked central congenital hypothyroidism with late-onset macroorchidism; X-linked central congenital hypothyroidism with late-onset testicular enlargement
Parent terms: is a X-linked recessive disease; is a hypothyroidism; is a testicular disease
